positive regulation of oxidative stress-induced neuron intrinsic apoptotic signaling pathway
Gallus gallus, Gene Ontology annotations

Any process that activates or increases the frequency, rate or extent of oxidative stress-induced neuron intrinsic apoptotic signaling pathway.

Identifier: GO:1903378
Synonyms: positive regulation of neuron intrinsic apoptotic signaling pathway in response to oxidative stress; up regulation of neuron intrinsic apoptotic signaling pathway in response to oxidative stress; up-regulation of neuron intrinsic apoptotic signaling pathway in response to oxidative stress; upregulation of neuron intrinsic apoptotic signaling pathway in response to oxidative stress
Parent terms: is a positive regulation of neuron apoptotic process; is a positive regulation of oxidative stress-induced intrinsic apoptotic signaling pathway; is a regulation of oxidative stress-induced neuron intrinsic apoptotic signaling pathway
Regulates: positively regulates neuron intrinsic apoptotic signaling pathway in response to oxidative stress
Aspect: biological process
Evidence codes: IBA biological aspect of ancestor; IEA electronic annotation

Genes annotated directly (3):
- FBXW7 (F-box and WD repeat domain containing 7): involved in, IEA
- LOC419074 (F-box/WD repeat-containing protein 7): involved in, IBA; IEA
- MCL1 (MCL1 apoptosis regulator, BCL2 family member): involved in, IEA
